transient neonatal diabetes mellitus
Homo sapiens, Rat Genome Database disease ontology annotations

A neonatal diabetes that is characterized by hyperglycemia during the neonatal period that remits during infancy but recurs in later life in most patients.

Identifier: DOID:0060334
Synonyms: DMTN; TNDM; TRANSITORY NEONATAL DIABETES MELLITUS
Parent terms: is a neonatal diabetes mellitus
Child terms with annotated genes: transient neonatal diabetes mellitus 3 (1); transient neonatal diabetes mellitus 1 (3); transient neonatal diabetes mellitus 2 (1)
Evidence codes: IAGP association of genotype and phenotype; ISS sequence or structural similarity

Genes annotated directly (6):
- INS (insulin): IAGP from ClinVar PMID:25741868
- TH (tyrosine hydroxylase): IAGP from ClinVar PMID:25741868
- ABCC8 (ATP binding cassette subfamily C member 8): IAGP from ClinVar PMID:10338089; IAGP from ClinVar PMID:15579781; IAGP from ClinVar PMID:15580558; 3 more
- GCK (glucokinase): IAGP from ClinVar; IAGP from ClinVar PMID:10447526; IAGP from ClinVar PMID:11315850; 12 more
- ZFP57 (ZFP57 zinc finger protein): IAGP from ClinVar PMID:28492532
- KCNJ11 (potassium inwardly rectifying channel subfamily J member 11): IAGP from ClinVar PMID:12524280; IAGP from ClinVar PMID:15115830; IAGP from ClinVar PMID:15580558

Further genes annotated to more specific terms (2):
HYMAI PLAGL1
